quaternary ammonium group transport
Canis lupus familiaris, Gene Ontology annotations

The directed movement into, out of or within a cell, or between cells, by means of some agent such as a transporter or pore of quaternary ammonium compounds, any compound that can be regarded as derived from ammonium hydroxide or an ammonium salt by replacement of all four hydrogen atoms of the NH4+ ion by organic groups.

Identifier: GO:0015697
Synonyms: quaternary amine transport; quaternary ammonium compound transport
Parent terms: is a nitrogen compound transport
Child terms with annotated genes: amino-acid betaine transport (8); thiamine pyrophosphate transmembrane transport (2); O-acyl-L-carnitine transmembrane transport (2)
Aspect: biological process
Evidence codes: IEA electronic annotation

Genes annotated directly (3):
- SLC22A1 (solute carrier family 22 member 1): involved in, IEA
- SLC22A2 (solute carrier family 22 member 2): involved in, IEA
- SLC22A3 (solute carrier family 22 member 3): involved in, IEA

Further genes annotated to more specific terms (9):
- SLC6A12 (solute carrier family 6 member 12)
- SLC16A9 (solute carrier family 16 member 9)
- SLC25A19 (solute carrier family 25 member 19)
- SLC6A14 (solute carrier family 6 member 14)
- SLC7A6 (solute carrier family 7 member 6)
- SLC22A15 (solute carrier family 22 member 15)
- SLC44A4 (solute carrier family 44 member 4)
- SLC25A20 (solute carrier family 25 member 20)
- SLC22A5 (solute carrier family 22 member 5)
